hydrolase activity, acting on carbon-nitrogen (but not peptide) bonds, in linear amides
Sus scrofa, Gene Ontology annotations

Catalysis of the hydrolysis of any non-peptide carbon-nitrogen bond in a linear amide.

Identifier: GO:0016811
Parent terms: is a hydrolase activity, acting on carbon-nitrogen (but not peptide) bonds
Child terms with annotated genes: peptide-N4-(N-acetyl-beta-glucosaminyl)asparagine amidase activity (1); N-acetylglucosaminylphosphatidylinositol deacetylase activity (1); beta-ureidopropionase activity (1); N4-(beta-N-acetylglucosaminyl)-L-asparaginase activity (1); amidase activity (4); aminoacylase activity (5); arylformamidase activity (1); glutaminase activity (4); N-acetylglucosamine-6-phosphate deacetylase activity (1); formylmethionine deformylase activity (1); N-acetylmuramoyl-L-alanine amidase activity (4); N-acylsphingosine amidohydrolase activity (7); fatty acid amide hydrolase activity (2); pantetheine hydrolase activity (2); aspartoacylase activity (1); protein-malonyllysine demalonylase activity (1); protein deglycase activity (1); peptide deformylase activity (1); tubulin deacetylase activity (2); adenosine 5'-monophosphoramidase activity (2); N-(long-chain-acyl)ethanolamine deacylase activity (2); arylalkyl acylamidase activity (1); biotinidase activity (1); N-acetylglucosamine deacetylase activity (2); omega-amidase activity (1); protein-glutamine glutaminase activity (1); lipoamidase activity (1); protein-N-terminal glutamine amidohydrolase activity (2); deaminated glutathione amidase activity (1); histone deacetylase activity, hydrolytic mechanism (9); protein decrotonylase activity (3); protein de-2-hydroxyisobutyrylase activity (2); protein asparagine deamidase activity (4)
Aspect: molecular function
Evidence codes: IBA biological aspect of ancestor; IEA electronic annotation

Genes annotated directly (3):
- PM20D1 (peptidase M20 domain containing 1): enables, IBA
- ASPA (aspartoacylase): enables, IEA; IBA
- LOC100519130 (N-fatty-acyl-amino acid synthase/hydrolase PM20D1): enables, IBA; IEA

Genes annotated directly: enables, IEA (8):
A0A287BJI5 ASAH1 BTD NIT1 NIT2 NTAQ1 VNN1 VNN3

Further genes annotated to more specific terms (49):
- TGM2 (transglutaminase 2)
- CAT (catalase)
- ASRGL1 (asparaginase and isoaspartyl peptidase 1)
- ACER3 (alkaline ceramidase 3)
- HDAC9 (histone deacetylase 9)
- AFMID (arylformamidase)
- HDAC6 (histone deacetylase 6)
- NGLY1 (N-glycanase 1)
- HDAC5 (histone deacetylase 5)
- HINT3 (histidine triad nucleotide binding protein 3)
- HDAC3 (histone deacetylase 3)
- HINT1 (histidine triad nucleotide binding protein 1)
- SIRT2 (sirtuin 2)
- FAAH (fatty acid amide hydrolase)
- GLS2 (glutaminase 2)
- PDF (peptide deformylase, mitochondrial)
- PGLYRP4 (peptidoglycan recognition protein 4)
- ASAH2 (N-acylsphingosine amidohydrolase 2)
- CTPS1 (CTP synthase 1)
- NTAN1 (N-terminal asparagine amidase)
- ACR (acrosin)
- NAAA (N-acylethanolamine acid amidase)
- PARK7 (Parkinsonism associated deglycase)
- PIGL (phosphatidylinositol glycan anchor biosynthesis class L)
- A0A8W4FF48
- HDAC1 (histone deacetylase 1)
- NDST4 (N-deacetylase and N-sulfotransferase 4)
- LOC100623616 (arylacetamide deacetylase)
- PGLYRP2 (peptidoglycan recognition protein 2)
- HDAC2 (histone deacetylase 2)
- HDAC8 (histone deacetylase 8)
- ACER1 (alkaline ceramidase 1)
- UPB1 (beta-ureidopropionase 1)
- GLS (glutaminase)
- ACER2 (alkaline ceramidase 2)
- NDST2 (N-deacetylase and N-sulfotransferase 2)
- AGA (aspartylglucosaminidase)
- SIRT4 (sirtuin 4)
- NADSYN1 (NAD synthetase 1)
- HDAC4 (histone deacetylase 4)
- PGLYRP1 (peptidoglycan recognition protein 1)
- SIRT5 (sirtuin 5)
- ASPG (asparaginase)
- HDAC11 (histone deacetylase 11)
- PGLYRP3 (peptidoglycan recognition protein 3)
- ACY1 (aminoacylase 1)
- AMDHD2 (amidohydrolase domain containing 2)
- CAD (carbamoyl-phosphate synthetase 2, aspartate transcarbamylase, and dihydroorotase)
- HDAC7 (histone deacetylase 7)
